neutral L-amino acid:sodium symporter activity (GO:0005295)
Homo sapiens, miEAA, GO Annotations indirect mature

microRNAs (156):
hsa-let-7b-5p, hsa-let-7e-5p, hsa-miR-101-3p, hsa-miR-1207-5p, hsa-miR-124-3p, hsa-miR-1245b-3p, hsa-miR-1255a, hsa-miR-1255b-5p, hsa-miR-125b-2-3p, hsa-miR-1269a, hsa-miR-1269b, hsa-miR-1277-5p, hsa-miR-1288-3p, hsa-miR-1293, hsa-miR-1296-3p, hsa-miR-130a-3p, hsa-miR-130b-3p, hsa-miR-132-3p, hsa-miR-136-5p, hsa-miR-139-3p, hsa-miR-142-5p, hsa-miR-148a-3p, hsa-miR-148b-3p, hsa-miR-152-3p, hsa-miR-16-5p,
hsa-miR-181a-5p, hsa-miR-181b-5p, hsa-miR-181c-5p, hsa-miR-181d-5p, hsa-miR-1825, hsa-miR-185-5p, hsa-miR-18a-3p, hsa-miR-1909-3p, hsa-miR-193b-3p, hsa-miR-194-3p, hsa-miR-196b-5p, hsa-miR-199a-5p, hsa-miR-199b-5p, hsa-miR-19a-3p, hsa-miR-19b-3p, hsa-miR-205-5p, hsa-miR-2113, hsa-miR-212-3p, hsa-miR-215-3p, hsa-miR-218-5p, hsa-miR-2355-3p, hsa-miR-23a-3p, hsa-miR-23b-3p, hsa-miR-26a-5p, hsa-miR-26b-5p,
hsa-miR-301a-3p, hsa-miR-301b-3p, hsa-miR-30a-5p, hsa-miR-31-3p, hsa-miR-3145-3p, hsa-miR-3148, hsa-miR-3150b-3p, hsa-miR-3153, hsa-miR-3161, hsa-miR-320a-3p, hsa-miR-320b, hsa-miR-320c, hsa-miR-320d, hsa-miR-329-5p, hsa-miR-335-3p, hsa-miR-335-5p, hsa-miR-340-5p, hsa-miR-363-5p, hsa-miR-3666, hsa-miR-3671, hsa-miR-3679-3p, hsa-miR-3688-3p, hsa-miR-369-3p, hsa-miR-374a-5p, hsa-miR-374b-5p,
hsa-miR-3912-5p, hsa-miR-4295, hsa-miR-4306, hsa-miR-4317, hsa-miR-4429, hsa-miR-4446-5p, hsa-miR-4450, hsa-miR-4457, hsa-miR-4474-3p, hsa-miR-4483, hsa-miR-4515, hsa-miR-4517, hsa-miR-454-3p, hsa-miR-455-3p, hsa-miR-4639-5p, hsa-miR-4642, hsa-miR-4644, hsa-miR-4646-3p, hsa-miR-4652-3p, hsa-miR-4682, hsa-miR-4689, hsa-miR-4699-3p, hsa-miR-4704-5p, hsa-miR-4711-5p, hsa-miR-4716-5p,
hsa-miR-4726-3p, hsa-miR-4731-3p, hsa-miR-4740-5p, hsa-miR-4743-3p, hsa-miR-4757-5p, hsa-miR-4763-3p, hsa-miR-4784, hsa-miR-4789-5p, hsa-miR-4801, hsa-miR-484, hsa-miR-491-5p, hsa-miR-506-5p, hsa-miR-513b-5p, hsa-miR-5192, hsa-miR-548ag, hsa-miR-548ai, hsa-miR-548at-5p, hsa-miR-548ba, hsa-miR-548m, hsa-miR-5583-3p, hsa-miR-5590-3p, hsa-miR-5692b, hsa-miR-5692c, hsa-miR-570-3p, hsa-miR-570-5p,
hsa-miR-578, hsa-miR-599, hsa-miR-607, hsa-miR-6074, hsa-miR-6124, hsa-miR-6722-3p, hsa-miR-6733-5p, hsa-miR-6739-5p, hsa-miR-6744-3p, hsa-miR-6745, hsa-miR-6748-5p, hsa-miR-6756-5p, hsa-miR-6766-5p, hsa-miR-6773-3p, hsa-miR-6783-5p, hsa-miR-6804-5p, hsa-miR-6832-3p, hsa-miR-6847-3p, hsa-miR-6857-3p, hsa-miR-6857-5p, hsa-miR-6858-5p, hsa-miR-6868-3p, hsa-miR-6878-3p, hsa-miR-6880-5p, hsa-miR-6888-3p,
hsa-miR-8076, hsa-miR-8081, hsa-miR-877-3p, hsa-miR-889-3p, hsa-miR-892c-5p, hsa-miR-9-3p
